cgrp
Homo sapiens, Harmonizome dataset GeneRIF Biological Term Annotations

Set type: biological term
Association: gene-biological term associations from literature-supported statements describing functions of genes
Measurement: association by literature curation

Genes (33):
- AGT (angiotensinogen)
- USF1 (upstream transcription factor 1)
- S100A12 (S100 calcium binding protein A12)
- TNFRSF11B (TNF receptor superfamily member 11b)
- CTNNB1 (catenin beta 1)
- TH (tyrosine hydroxylase)
- CRCP (CGRP receptor component)
- KL (klotho)
- IL6 (interleukin 6)
- HMOX1 (heme oxygenase 1)
- TNF (tumor necrosis factor)
- EDN1 (endothelin 1)
- VIP (vasoactive intestinal peptide)
- GRP (gastrin releasing peptide)
- GAL (galanin and GMAP prepropeptide)
- TAC1 (tachykinin precursor 1)
- GAD2 (glutamate decarboxylase 2)
- RAMP1 (receptor activity modifying protein 1)
- CALCB (calcitonin related polypeptide beta)
- IL1B (interleukin 1 beta)
- CCL2 (C-C motif chemokine ligand 2)
- TRPV1 (transient receptor potential cation channel subfamily V member 1)
- PRKCE (protein kinase C epsilon)
- ACE (angiotensin I converting enzyme)
- CCL17 (C-C motif chemokine ligand 17)
- ADM (adrenomedullin)
- SAA1 (serum amyloid A1)
- BDNF (brain derived neurotrophic factor)
- CALCA (calcitonin related polypeptide alpha)
- USF2 (upstream transcription factor 2, c-fos interacting)
- CCR4 (C-C motif chemokine receptor 4)
- MMP9 (matrix metallopeptidase 9)
- CALCRL (calcitonin receptor like receptor)
